# myopathy, lactic acidosis, and sideroblastic anemia

Organism: Mus musculus
Source: Rat Genome Database disease ontology annotations
Evidence codes: IAGP association of genotype and phenotype; ISO sequence orthology

A mitochondrial myopathy that is characterized by progressive exercise intolerance manifesting in childhood, onset of sideroblastic anaemia around adolescence, lactic acidaemia, and mitochondrial myopathy.

Genes annotated directly (2):
- Pus1 (pseudouridine synthase 1): IAGP from MouseDO; ISO from CTD; ISO from ClinVar PMID:15108122
- Yars2 (tyrosyl-tRNA synthetase 2 (mitochondrial)): ISO from CTD

Further genes annotated to more specific terms (1):
mt-Atp6

Identifier: DOID:0080099
Synonyms: HEREDITARY SIDEROBLASTIC ANEMIA WITH MYOPATHY AND LACTIC ACIDOSIS; Mitochondrial myopathy and sideroblastic anemia; MLASA
Parent terms: is a mitochondrial myopathy; is a sideroblastic anemia
Child terms with annotated genes: myopathy, lactic acidosis, and sideroblastic anemia 3 (1); myopathy, lactic acidosis, and sideroblastic anemia 1 (1); myopathy, lactic acidosis, and sideroblastic anemia 2 (1)
